Organism: Rattus norvegicus
Source: miEAA, GO Annotations indirect mature

microRNAs (22):
rno-miR-144-3p, rno-miR-29a-3p, rno-miR-200b-3p, rno-miR-141-3p, rno-miR-203a-3p, rno-miR-200a-3p, rno-miR-26b-5p, rno-miR-21-5p, rno-miR-429, rno-miR-150-5p, rno-miR-133a-5p, rno-miR-351-5p, rno-miR-200c-3p, rno-miR-132-3p, rno-miR-215, rno-miR-26a-5p, rno-miR-29b-3p, rno-miR-212-3p, rno-miR-21-3p, rno-miR-216a-5p, rno-miR-192-5p, rno-miR-9a-5p

microRNA set: endothelial cell migration (GO:0043542)
